Organism: Homo sapiens
Source: DisGeNET, all sources
Class: Disease or Syndrome

Score below 0.1, mostly text-mined (6):
AGT, IL10, NOS3, SERPINE1, REN, MIR21

Disease: Atherosclerotic renal artery stenosis
UMLS: C0340557
